Organism: Homo sapiens
Source: Harmonizome dataset Pathway Commons Protein-Protein Interactions
Set type: interacting protein
Association: protein-protein associations from low-throughput or high-throughput protein-protein interaction data
Measurement: association by data aggregation

Genes (192):
ALYREF, APP, AR, ARID3A, ARID3B, ASPH, AZU1, BARD1, BRCA1, BRD7, CDK11B, CDK2, CEBPE, CMAS, CMSS1, CNBP, CREB1, CTSG, DDB1, DDB2, DECR2, DNAJC9, DR1, DRAP1, EPRS1,
ERI1, ESR1, FBL, FDXR, FGF4, FN1, FOS, FOXK1, FTSJ3, GAPDH, GLUD1, GPATCH4, GTF2I, H1-0, H1-10, H1-2, H1-3, H1-4, H1-5, H4C6, HCFC1, HDAC1, HMGA1, HMGA2, HMGB1,
HMGB2, HMGB3, HNF1A, HNRNPA0, HNRNPAB, HNRNPC, HNRNPD, HNRNPDL, HNRNPU, HOXB13, HOXC4, HOXC9, HP1BP3, HSPA8, IRF9, JUN, KIFC1, LIFR, LIG3, LMNB1, LYZ, MACF1, MAX, MGME1, MNAT1,
MNDA, MPG, MRPS23, MSH2, MSH3, MSH6, MSX1, MYC, NCOR2, NFAT5, NFYA, NPAT, NR3C1, NRF1, PARP1, PARP2, PBX1, PGR, PKNOX1, PNKP, POLG, POLR1C, POLR2E, POLR2H, POLR3A,
POLR3B, POLR3C, POLR3D, POLR3E, POLR3F, POLR3H, POLRMT, POU2AF1, PRKACA, PRKDC, PSIP1, RALY, RARA, RBM39, RBMS1, RBMX, RELA, REPIN1, RFC1, RFC2, RFC3, RFC4, RFC5, RNASE3, RPA1,
RPA2, RPA3, RPL17, RPL23, RPL23A, RPL24, RPL31, RPL35, RPL38, RPL4, RPS10, RPS11, RPS15A, RPS23, RPS24, RPS25, RPS26, RPS3, RPS4X, RPS4Y2, RPS6, RPS7, RPS8, RSL1D1, RXRA,
SATB1, SET, SMARCA5, SMARCAL1, SNAPC4, SNRPA1, SNRPB2, SNRPD2, SNRPD3, SOX2, SOX9, SP1, SPTBN1, SRP14, SRP9, SSB, SSBP1, STAT5A, STAT5B, STIP1, SUB1, SUMO2, TAF1, TBP, TEAD1,
TFAM, TFPI, THRA, TLE5, TLX2, TNF, TOP1, TRMT6, TXNRD1, UBA52, UBC, VDR, XRCC1, XRCC5, XRCC6, YBX1, YBX3

Gene list: POU2F1
POU class 2 homeobox 1. The OCT1 transcription factor was among the first identified members of the POU transcription factor family (summarized by Sturm et al., 1993 [PubMed 8314572]). Members of this family contain the POU domain, a 160-amino acid region necessary for DNA binding to the octameric sequence ATGCAAAT.[supplied by OMIM, Jul 2010] (NCBI Entrez Gene Database, 5451)
Link: http://www.ncbi.nlm.nih.gov/gene/5451
